Olfactory Signaling Pathway
Homo sapiens, Harmonizome dataset Reactome Pathways 2014

Link: http://www.reactome.org/PathwayBrowser/#/R-HSA-381753
Set type: pathway

Genes (422):
OR8K3, OR2J2, OR5M9, OR51B5, OR5A2, OR10H2, OR1I1, OR51T1, OR10G2, OR6M1, OR5D18, OR8J3, OR10W1, OR56A1, OR10J1, OR52K2, OR10J3, OR51I1, OR1S1, OR2J3, OR6K6, OR5B12, OR3A2, OR2C1, OR9G1,
OR4C45, GNGT1, OR51F2, OR6C3, OR4A15, OR8D2, OR4C16, OR6K2, OR2V2, OR51A7, OR6T1, OR2W6P, OR8B12, OR51V1, OR5A1, OR52H1, OR52R1, OR4C6, OR4S2, OR4C13, OR2T7, OR51G2, OR2G6, OR7D4, OR2G3,
OR7C1, OR2M3, OR51J1, OR10K1, OR6C75, OR4K13, OR6A2, OR2T33, OR9Q2, OR6P1, OR10Q1, OR2T10, OR10J5, OR6K3, OR8H2, OR4D9, OR1N1, OR5J2, OR10A3, OR10AC1, OR8I2, OR5B21, OR5V1, OR6C65, OR8B2,
OR51B6, OR1L6, OR1L4, OR12D2, OR51A2, OR2W5, OR52I2, OR2V1, OR52J3, OR1J2, OR10G7, OR14K1, OR8H3, GNAL, OR2T35, OR4D1, OR2A14, OR2K2, OR4A8, OR8J1, OR2C3, OR11H1, OR1D5, OR4F4, OR4F5,
OR14I1, OR10R2, OR4A16, OR6C68, OR9G9, OR2J1, OR1J1, OR52E2, OR51F1, OR5AC1, OR10S1, OR14C36, OR6Y1, OR10K2, OR11L1, OR2D3, OR13J1, OR4C5, OR8U3, OR5D13, OR4X2, OR5H15, OR2T11, OR4K2, OR2AJ1,
OR1E2, OR2L5, OR5H2, OR14A16, OR8B3, OR1L1, OR6S1, OR13D1, OR2A7, OR5AU1, OR2H2, OR56A4, OR1C1, OR7G1, OR13C8, OR10G9, OR5H6, OR4F15, OR56A3, OR2T12, OR7D2, OR10J6P, OR52K1, OR14L1, OR2M7,
OR52B2, OR6C1, OR52E5, OR10G3, OR2B2, OR4C11, OR1F2P, OR52L1, OR6J1, OR5T3, OR5D16, OR6C74, OR10H5, OR2T8, OR4Q3, OR7C2, OR52N4, OR2I1, OR8G2P, OR10AG1, OR8S1, OR10P1, OR11H2, OR5T1, OR13C4,
OR51E1, OR4A4P, OR52W1, OR52Z1, OR4F17, OR51G1, OR9A4, OR13C3, OR2F2, OR52A1, OR52A4P, OR11H4, OR4C12, OR7G3, OR13A1, OR52M1, OR2M2, OR10G6, OR6Q1, OR5B17, OR4D6, OR1A1, OR2T1, OR10A6, OR4N2,
OR51I2, OR10C1, OR7E24, OR8K1, OR5AK3P, OR6C2, OR52E8, OR10Z1, OR4S1, OR10G8, OR10V1, OR3A4P, OR2AE1, OR2A12, OR13H1, OR6N1, OR1P1, OR4N4, OR4L1, OR4P4, OR13F1, OR5B3, OR2AG1, OR13C2, OR10X1,
OR8H1, OR12D3, OR51H1, OR2H1, OR51E2, OR5K3, OR9K2, OR4K5, OR8D4, OR9A2, OR8U8, OR2T34, OR52E6, OR2AG2, OR51Q1, OR52D1, OR8G1, OR52L2P, OR2T2, OR5B2, OR10A2, OR4D11, OR1G1, OR13G1, OR2M4,
OR6B2, OR5AC2, OR5M1, OR4K14, OR52N2, OR4B1, OR13C5, OR4D2, OR7A5, OR2Y1, OR10H3, OR10A5, OR5C1, OR4N5, OR2T5, OR52P1, OR10A7, OR2W1, OR52A5, OR8U1, OR10D3, OR1J4, OR1D2, OR2A4, OR2B11,
OR5AN1, OR2B8, OR4K3, OR6X1, OR51M1, OR52N1, OR1E3, OR51D1, OR2T29, OR2T27, OR51L1, OR5M10, OR6C6, OR1B1, OR2L8, OR2L13, OR1S2, OR10AD1, OR5M3, OR10A4, OR7A2P, OR51A4, OR4D5, OR4Q2, OR2S2,
OR2A1, OR9I1, OR4A5, OR8K5, OR11G2, OR6V1, OR2Z1, OR4C3, OR56B2, OR6B1, OR1F1, OR2T3, OR9Q1, OR10H1, OR5L1, OR1A2, OR8G5, OR2A25, OR5F1, OR10D4P, OR4M2, OR4M1, OR13C9, OR6C70, OR3A3,
OR8J2, OR5H1, OR8A1, OR2D2, OR51S1, OR51B4, OR5AS1, OR52B6, OR5I1, OR11A1, OR5H14, OR56B1, OR5K1, OR5P3, OR3A1, OR14A2, OR8D1, OR10H4, OR6C76, OR5M11, OR5M8, OR4K15, OR14J1, OR2W3, OR52I1,
OR2L2, OR2T6, OR2T4, OR4F6, OR2L3, OR4C15, OR10T2, OR1N2, OR2AK2, OR8B4, OR5AL1, OR5K4, OR6N2, OR1F12P, OR1K1, OR52E4, OR5L2, OR4K1, OR6F1, OR6B3, OR5T2, OR2AT4, OR56A5, OR11H6, OR7A10,
OR7A17, OR1Q1, OR5G3, OR2A2, OR2AP1, OR5D14, OR5P2, OR4E2, OR4D10, OR11H7, GNB1, OR9A1P, OR1L8, OR7G2, OR4F3, OR10J4, OR1D4, OR9G4, OR2B6, OR4E1, OR1M1, OR5AK2, OR8U9, OR8B8, OR2F1,
OR10G4, OR5AR1, OR4F21, OR4K17, OR2G2, OR52N5, OR52B4, OR5K2, OR6C4, OR1L3, OR52E1, OR5AP2, OR56B4, OR5W2, OR2A5, OR4A47, OR4C46, OR1E1, OR51B2, OR4X1, OR2M5, OR2B3
